# negative regulation of locomotion (GO:0040013)

Organism: Mus musculus
Source: miEAA, GO Annotations indirect mature

microRNAs (5):
mmu-miR-1192, mmu-miR-181a-5p, mmu-miR-297a-5p, mmu-miR-30e-5p, mmu-miR-495-3p
